Organism: Caenorhabditis elegans
Source: Gene Ontology annotations
Aspect: biological process
Evidence codes: IBA biological aspect of ancestor; IEA electronic annotation

Genes annotated directly (1):
- hsp-60 (Chaperonin homolog Hsp-60, mitochondrial;Heat shock protein 60): involved in, IBA

Genes annotated directly: involved in, IEA; IBA (4):
F11C1.1 F42H10.2 ZK616.2 ZK616.3

Further genes annotated to more specific terms (1):
wah-1

GO term: protein import into mitochondrial intermembrane space
The import of proteins from the cytosol across the outer mitochondrial membrane into the intermembrane space.
Identifier: GO:0045041
Synonyms: mitochondrial intermembrane space protein import; protein import into mitochondrial IMS; protein transport into mitochondrial IMS; protein transport into mitochondrial intermembrane space
Parent terms: is a mitochondrial protein import pathway
Child terms with annotated genes: protein import into the intermembrane space via the disulfide relay system (1)
